TG(18:1(11Z)/22:5(4Z,7Z,10Z,13Z,16Z)/20:4(8Z,11Z,14Z,17Z))
Homo sapiens, Harmonizome dataset HMDB Metabolites of Enzymes

Link: http://www.hmdb.ca/metabolites/HMDB49550
Set type: metabolite
Association: protein-metabolite associations by manual literature curation
Measurement: association by literature curation

Genes (34):
- PNLIPRP2 (pancreatic lipase related protein 2 (gene/pseudogene))
- APOA4 (apolipoprotein A4)
- APOE (apolipoprotein E)
- MGLL (monoglyceride lipase)
- MTTP (microsomal triglyceride transfer protein)
- LIPF (lipase F, gastric type)
- CD36 (CD36 molecule (CD36 blood group))
- MOGAT3 (monoacylglycerol O-acyltransferase 3)
- LIPC (lipase C, hepatic type)
- LPL (lipoprotein lipase)
- LIPA (lipase A, lysosomal acid type)
- PLB1 (phospholipase B1)
- CETP (cholesteryl ester transfer protein)
- PNLIPRP1 (pancreatic lipase related protein 1)
- CES1 (carboxylesterase 1)
- MOGAT2 (monoacylglycerol O-acyltransferase 2)
- LIPE (lipase E, hormone sensitive type)
- CEL (carboxyl ester lipase)
- DGAT2 (diacylglycerol O-acyltransferase 2)
- PNLIP (pancreatic lipase)
- APOA5 (apolipoprotein A5)
- APOA1 (apolipoprotein A1)
- CPT1B (carnitine palmitoyltransferase 1B)
- P4HB (prolyl 4-hydroxylase subunit beta)
- APOC3 (apolipoprotein C3)
- CPT1A (carnitine palmitoyltransferase 1A)
- CPT2 (carnitine palmitoyltransferase 2)
- PNPLA3 (patatin like domain 3, 1-acylglycerol-3-phosphate O-acyltransferase)
- APOB (apolipoprotein B)
- MOGAT1 (monoacylglycerol O-acyltransferase 1)
- DGAT1 (diacylglycerol O-acyltransferase 1)
- LIPG (lipase G, endothelial type)
- PNPLA4 (patatin like domain 4, phospholipase and triacylglycerol lipase)
- SLC27A1 (solute carrier family 27 member 1)
